Organism: Homo sapiens
Source: Harmonizome
Gene-disease associations sourced from curated repositories, GWAS catalogues, animal models and the scientific literature

## Adolescent Gynecomastia
Genes: ESR1, ESR2, PRL, SRGN

## Ankyloblepharon Filiforme Adnatum
Genes: TP63

## Gastroenteritis In Children
Genes: FUT2, MPEG1

## Cocaine Intoxication
Genes: BCHE

## Mesothelioma, Cystic
Genes: ELF5, MAP3K3, TNS3, ZFPM2

## Aplasia Of The Pectoralis Major Muscle
Absence of the pectoralis major muscle. (Human Phenotype Ontology, HP_0009751)
Genes: PLXND1, REV3L, TBX3, TBX5, MYMK

## Squamous Cell Carcinoma Of Conjunctiva
Genes: CCND1, CD274, MIB1, MKI67, RTEL1, TP53

## Acute Obstructive Cholangitis
Genes: SOCS1

## Birch Pollen Allergy
Genes: ALB, CD63, ENPP3, IL3, MAPK14, STAT6

## Abnormal B Cell Morphology
any structural anomaly of lymphocytes that expresses membrane-bound immunoglobulin complexes in the mature form, and differentiate into antibody-secreting plasma cells and memory cells upon interaction with antigen; B cells are the primary lymphocyte responsible for humoral immunity, and are most effective against extracellular pathogens (Mammalian Phenotype Ontology, MP_0004939)
Genes: TBX2

## Craniolenticulosutural Dysplasia
Genes: SEC23A

## Congenital Lobulation Of Kidney
Genes: GDF11

## Nevo Syndrome (Disorder)
Genes: NSD1, PLOD1, SEMA6A

## Adrenocortical Tumor, Somatic
Genes: GNAI2, PRKAR1A

## Asbestos-Related Malignant Mesothelioma
Genes: MCAM, NAT2

## Multiple Pancreatic Beta-Cell Adenomas
Genes: MAFA

## Early Radiation Dermatitis
Genes: ARMC9, ATM, XRCC1

## Limit-Setting Sleep Disorder
Genes: RAI1

## Childhood Brain Glioblastoma
Genes: ACP1, CLEC5A, EGFR, MCL1

## Hemimelia
Hemimelia is a limb malformation characterized by the absence or gross shortening of the lower portion of one or more of the limbs. The condition is designated according to which bone of the distal arm or leg is absent or defective and includes fibular, radial, tibial, or ulnar hemimelia (see these terms). Hemimelia ranges in severity. (Orphanet Rare Disease Ontology, Orphanet_2130)
Genes: BHLHA9, GLI2, PGD

## Sciatic Neuritis
Genes: CALCA, RARA, RARB, RXRA

## Secondary Hyperaldosteronism
Genes: CLCNKB, DCT, REN, SLC12A3

## Neurotic Personality
Genes: HTR1A, MAOA, SLC6A4

## Bk Virus Infection
Genes: HLA-C, IFNG

## Chromosome 7, Trisomy Mosaic
Genes: UROD

## Neutrophilic Leukemia
Genes: CSF3R

## Monckeberg Medial Calcific Sclerosis
Genes: MGP, PODXL, SPARC, TNF, TNFRSF11B

## Intrahepatic Cholangiocarcinoma Recurrent
Genes: IDH1

## Normocytic Hypoplastic Anemia
A type of hypoplastic anemia in which the erythrocytes have a normal cell volume (the mean corpuscular volume is within normal limits). (Human Phenotype Ontology, HP_0004819)
Genes: MVK

## Synovial Sarcoma Metastatic
Genes: ADAM17, CCND1, SS18, SYT1, TLE1


Collection: DisGeNET Gene-Disease Associations
